# hsa-miR-369-3p

Organism: Homo sapiens
Source: ENCORI (starBase), predicted sites supported by Argonaute CLIP-seq

Targets (1907):
ARPP21, ZNF566, HEY2, CENPK, ADGRG6, PANK3, MFSD6, STRAP, MED6, TVP23C, AZIN1, HOXD1, JRKL, NFAT5, OCIAD1, PTPN12, SCYL2, NEK7, EP300, UBE2J1, SPCS3, MACIR, PCDHA1, SELENOI, VAMP2,
ARFGEF3, PCNP, ZNF516, THRB, PRDX3, DNAJB14, KREMEN2, MDM4, ANGEL2, IFIT5, RPE, TMEM181, PLN, ZNF236, GNAQ, SHOC2, RGS16, IL1R1, SOCS4, TAF1, SRSF2, EIF4G3, TMEM35A, RALGAPB, EIF4E2,
RABGAP1L, AHDC1, RABL3, CRKL, STYX, TIMP2, GRPEL2, NRP1, HOMER1, ADO, TGFB2, B4GALT6, CAPZA2, SLC6A17, SGMS1, GFRA1, ACTR3, SYNJ1, C1GALT1, TRUB1, STC2, BMP2, RIC1, PNISR, USP45,
TMPRSS3, TMEM245, RHOBTB3, ANTXR2, CPQ, FUT9, ADGRL2, BRD7, CPT1B, BTBD10, ATP2B2, HOXC4, CSDE1, EGR1, RBBP6, PREPL, PPTC7, ZCCHC9, APIP, TRIM36, ESRRG, HCFC1, ZDHHC2, CALD1, ZRANB1,
RAI1, NFYB, FDX1, POGK, MCCC2, ANKRD12, HIPK1, ARID2, GUCY1A2, PCDH10, LRP1, ZNF740, CREB1, MAP2K4, SIK3, RYR2, CPOX, B4GAT1, CBX4, FKBP5, ZIC5, RGS5, CFAP97, CHD6, LANCL1,
ACVR2B, SNAP23, DLX1, SPTLC1, PROX1, RGS7BP, RAPH1, RNF217, DOK6, AK4, MAGT1, LEPROTL1, N4BP2, SYNGR2, TMEM47, ST3GAL5, GNPNAT1, ARCN1, MICU3, LMO7, OSTM1, RANBP9, CCDC68, DNAJC11, ATAD2B,
NEDD1, LIMK2, AC244197.3, ADAMTS9, CUX1, CHN2, TMEM64, SAR1B, CDC42EP3, FZD3, OPA1, FBXW11, GXYLT1, AFAP1, GORASP2, PTEN, SRSF7, MPC2, RPS6KB1, ACYP1, TM7SF3, KDR, FRMD6, SOX2, DLG1,
CCL2, FGF2, ZBTB26, ZNF207, TRPC1, PTCH1, RAB22A, GNAI3, SNX16, NOG, VAMP3, CASC3, NCK1, RAB3B, AFF3, SNX5, ITGB1, TOP2B, HOXB7, PPP1CB, TADA2A, CLSPN, ANXA1, STK38L, LYSMD3,
ZFR, SPOPL, PDE3A, ENAH, BTN3A1, SLC38A2, SLC2A14, NCOA4, AP1S3, MRPL32, ESYT2, SAMHD1, ELOVL5, BRIX1, STX16, PCDHA10, NCEH1, SMARCA1, TBL1XR1, NRP2, RNFT1, ASTN1, OAZ2, KIRREL1, SH2B3,
NCOA1, GABARAPL2, COQ10B, EP400, DENND5A, TNFRSF10B, LDLRAD4, PAPPA, NPNT, ACSL4, PIKFYVE, ITGB8, CNOT8, CD69, IPO8, ADGRF5, PRMT6, ZNF772, ATP2B4, STAG2, RHOU, RAP2B, HMGA2, MPHOSPH6, ASB3,
SLC35A1, TRPS1, PHF12, HPS5, LMO2, MMP16, MED13L, LMAN1, EIF4E3, CXADR, UFM1, TRIM23, UBE2K, XBP1, PTPRB, FAM204A, FKTN, TBC1D20, MYO9A, ZNF106, CLEC17A, TPD52L2, AHNAK, TRNP1, EMCN,
PTBP1, SEMA3D, CD59, PTPRG, SRPK2, PRDM1, AGL, ADCY9, ZNF365, TRIM22, RAB6A, TMCC1, NR2C2, TAGAP, TRIM4, PIK3R4, BLOC1S5, AL096711.2, AFF4, VGLL3, PLAC8, TACC1, CAV2, ZNF827, PTBP3,
LARP1, FYCO1, ZNF281, TMEM230, P2RY1, AC098850.3, FNIP2, ATP11C, TMX3, CDC14A, GTF3C4, ZNF107, SETD2, ARHGAP18, BHLHE40, BAZ1A, MYO10, G0S2, PEX5L, PICALM, ZNF267, MAN1A1, SYT4, UBE2D1, BRK1,
SYPL1, RCAN1, NCOA3, MAPK14, PLEKHA5, AGFG2, MANEA, PPFIA1, LCA5, SNRK, OGA, CHSY1, TIFA, HES1, ABCA1, MTMR9, OLFM3, ATG12, JAK2, TRIM35, CAB39, ZNF280B, TMEM170B, METTL9, LYPLA1,
RTN4, ZDHHC17, NCOA2, CCDC126, EML4, FAT3, CALCRL, NUP43, STAM2, LSAMP, NKIRAS2, CYP26B1, JMJD1C, PDE5A, PTPN4, SEC23A, SLC35B4, DSC3, MLLT1, ZNF28, NCOA6, SSH2, DCP2, ZKSCAN1, ERAP1,
CLIC4, BET1, NSD2, TLL1, WRN, ARHGEF7, GLRX5, NUP153, MAP2, RNF103, TWSG1, TSPAN9, TAOK1, RAN, KRABD4, VPS13A, HSPG2, HSPH1, ATP8B1, ADH5, DDRGK1, VAV3, DIP2C, ARL8B, DLAT,
SART3, AGAP1, MLLT3, DENR, ZEB1, FAABTP, SLC26A2, SLC30A1, GAD2, NR5A2, LAMC1, MDM2, PRC1, SETD7, DDX17, PNRC1, NRIP1, RSBN1, AC093525.2, MYCT1, CDK6, GSE1, SERINC3, GOLM2, ZBTB10,
HBP1, FKBP1A, IMPACT, ACTC1, CEP112, SEC24A, HDGF, SDC4, PPIL4, ERP44, PDIA3, RNF111, ASF1A, PIK3R1, RREB1, GMFB, SEL1L, WNT5A, TENT2, GLUD1, RIMKLB, BOLA3, USP54, ROCK2, PCDHA5,
BCL10, GFOD1, RBMS1, UBAP2L, CCDC18, LNPK, BICD2, ACTN4, PTGFRN, NEMF, TFAM, CLDND1, MS4A1, IDS, C1orf52, EFR3A, XRCC5, ZNF664, ZNF276, GPATCH2L, CDK19, STX12, FOXN2, ARAP2, MTX3,
LRRTM3, CEBPA, ZDHHC5, MOB1B, DSN1, DNAJC6, NEUROD1, RGMB, POU3F2, NFIL3, LUC7L3, HIPK3, FOXO1, TULP4, PLOD2, PSD3, ETV3, TNFAIP3, TBX3, GREM1, FEZF1, PDE4B, COMMD8, ZFYVE16, GABRB3,
DOCK7, CGGBP1, SP1, GJA1, ASCC3, CASP2, CHD1, CAPRIN1, SLTM, TMTC3, B3GNT2, TSLIG2, FNDC3A, SEH1L, FOXJ3, LIMD1, GAS1, PDCD6IP, ZFP91, USP48, INTS6, USP37, PCDHA12, NID1, YY1,
ARL6IP1, RASSF8, BSDC1, HMGB2, PLCG1, NFIB, HACE1, CALU, MAPRE1, OMA1, CEMIP2, SOS2, PRTG, SCAF11, PI15, NDUFA5, RNF138, ZBTB43, COIL, NIN, TRNT1, TMEM9B, TLE5, C1QBP, MMD,
HK1, AKT1, EID2, TMEM106B, MB21D2, DIXDC1, DNAJB9, PRRC2C, BCL2L11, ABCC5, SLC25A36, LARP4B, KIAA0408, RRP1B, SH3BP2, SLC38A1, RBPMS, SRPX, MGAT4A, RAB8B, LARP4, MAP3K21, PKP2, RP2, PCDHA4,
RAPGEF2, MPZL1, TRIM2, TMEM98, DPP8, ADNP, CAMSAP2, MPDZ, KCTD20, C19orf12, RXRA, GTF3C3, ZFP36L1, UHMK1, LYVE1, CCDC186, ADRB1, NTRK2, RASA2, TOMM20, TMEM123, USP34, TMEM33, GRID2, TECRL,
BACH1, OCRL, CDKN1A, SYBU, MBP, EIF3L, CD48, RAB14, MIER1, CDH2, MPRIP, ZFP30, FCF1, MBTPS2, WDR36, TBC1D2B, VKORC1L1, GNG12, TBC1D5, SETD5, EPB41L2, JKAMP, NRXN1, ALG11, EIF2S3,
PTPN11, UTRN, LOX, RAB11FIP5, IDH1, HNRNPA0, MPZL2, TSC22D2, POGZ, LRP12, CHKB-CPT1B, BCAT1, KIF3B, PIGN, PRKACB, U2SURP, AMFR, MAT2A, TM4SF18, GCLC, LNX2, NOX4, MDFIC, IRF4, RNF169,
SMARCAD1, ESRP1, COMT, MTR, RBFOX1, ZFC3H1, C11orf58, SLC7A2, KDM2A, CDK14, F2R, NRN1, ESM1, POLK, CALM2, NAAA, PPARG, PCDHA7, C8orf33, TRMT112, FAS, CADM2, EIF4G2, IPO9, FUS,
CD164, FZD6, SKP2, PDS5B, SPIN4, FUBP3, RORA, NUMBL, LNPEP, ELOVL7, CCDC43, PLEKHB2, ELMOD1, HSDL1, ANTXR1, SIPA1L3, ZC3HAV1L, ZNF507, SUMF2, UBE2E2, MAP3K2, ATF2, CLCC1, TAX1BP1, YTHDC2,
ARHGEF26, BTBD3, NUS1, PPM1A, C6orf120, SOAT1, PPAT, C9orf78, ZXDA, CTNND1, ANLN, IQGAP1, SATB1, CCDC50, FYRD1, DMD, SLC30A6, ANKRD17, RECK, CCND1, AL138752.2, RAB21, SAMD8, CCNE2, GABRA1,
MTPN, IL1A, TPM3, AMMECR1, ABCC9, SLC2A12, RNF149, HSPA4, PSME3IP1, PLAGL1, RAB39A, SUN2, PDE1A, PCDHAC1, APOLD1, SC5D, DEPDC1B, TLN1, WDR17, RELCH, SDCBP, FKRP, MIGA1, ULK2, ASXL2,
CBL, PCDHA9, WIPF1, NR6A1, FLT1, SNTB2, TMEM192, RRP15, ADD3, PDLIM5, NT5C2, PALM2AKAP2, IGSF3, ZNF124, STAC, RNF44, TMOD2, STK17B, CDC50A, TET1, DLGAP5, NRBP1, SPARC, SLC25A5, PFDN2,
DDX39A, STK17A, PMP2, ABAT, CREG1, BRMS1L, MAP1B, TJP1, UTP14C, PGR, ZNF521, EDRF1, ADAMTS18, FAM169A, METAP2, PMEPA1, KLF12, PEG10, DOCK1, RAP2A, SNU13, NTN4, KLF3, RCHY1, RCOR1,
NSL1, STOM, ARL4A, GOLM1, BMPR2, PKD2, CNOT9, STOX2, SIX4, RUNDC1, CDK17, PACRGL, TXLNG, TRAPPC13, ACTR2, MAP3K7, ATP8B2, CTDSPL2, KIAA1191, ZNF84, DEGS1, MZT1, PCMTD2, CLIP4, EDIL3,
GRIA4, RAPGEFL1, STAT1, TOR1AIP2, TAF3, IRS2, PIGK, C1D, ZBTB5, DSG2, PURB, TMEM132B, LPCAT2, TCAIM, PLAUR, MAP4K5, HAUS3, FIGN, EIF1AX, DUSP6, MYZAP, FIGNL1, LTAP1, SLIT3, SLK,
GCLM, ETS1, PERP, UTP25, ALCAM, RDH10, FBXO11, DCBLD1, USP38, ZNF644, PGM2, TCEAL9, SMARCC1, TMEM50A, CAVIN4, LEPR, PAWR, CERS6, XIRP2, ZNF91, CDC25B, PDS5A, CAMLG, SEC63, SON,
NRCAM, CRTC2, DGKA, SPRY1, RAP1A, BLOC1S4, LMTK2, HERC4, RPRD2, AHI1, BNIP3, CLDN12, EPS8, MITF, AMN1, RAB3IP, RAB10, RFX7, HOOK3, FAM13C, DSTYK, RBFOX2, SPRED2, ARHGAP5, ONECUT2,
WSB1, KMT2E, RPS23, BBX, ZNF227, ZNF292, CXCL1, DPYSL2, MINPP1, FNDC3B, SCFD1, SLC44A5, SLC35G1, SERPINE1, ECE1, ATP6AP2, GOLT1B, CADPS2, SIRT1, PCDHA13, DAB2, CTSL, HEATR5B, GTF2A1, MCL1,
GSK3B, CARD11, PPP3CC, FAM174A, AEBP2, CNKSR3, ZBTB38, KBTBD2, DENND1B, ITGA4, ACLY, UBE2E1, ARRDC4, VSIG10, SPRY4, C11orf87, G3BP2, TENT5A, HIBADH, DTNA, APP, MARCHF7, KIFBP, UBN2, PCDHA2,
CSRNP3, ZC3H6, C8orf34, USP12, STRN3, STARD13, CMPK1, BTN3A3, SPRED1, RIMOC1, SORBS1, KIF11, VAPA, PDE7A, SIKE1, FCHSD2, FAM241A, ARHGAP20, ATP5MG, GIGYF2, KAT6A, ACVR1, CAP2, COA5, GNL3,
DZIP1, RRM2B, PCDH18, STXBP4, KPNA6, ZNF543, HHIP, PLPP6, KLHL4, TM9SF2, TP53INP1, SLC7A1, GPX8, KNOP1, CNBP, TRIM33, IFNAR1, TXNIP, TMEM109, SMARCA5, ME2, NDUFB5, TBC1D12, LMBRD2, TMED10,
SLC4A7, CD2AP, CPD, MEIS1, PSMA1, UBR7, TMED7, FSTL1, CHIC2, EDNRB, MEF2C, RPRD1A, HAPSTR1, FRK, SLC2A4, PRDM2, CDC42BPB, TOP1, CEBPB, PABIR2, CXCL8, SEC14L1, FAM91A1, NFIX, LIPG,
PLAGL2, AC068831.6, HOXA10, RNF214, WBP4, AMD1, PTPRZ1, FBXL3, RBM27, TAF5L, TMEM39A, ARHGEF10L, OTUD4, STK4, TTLL7, NABP1, RGS4, ZMYND11, MRPL19, BZW2, GJC1, DST, CXCL12, PTPRJ, PLPP3,
ARL6IP5, PER3, CHML, RNF11, DYNLT3, TNKS2, DDX21, HDGFL3, PPP1R12B, BAZ2A, SLF2, PCGF3, MAPK1, SESTD1, PDE7B, IPCEF1, TOB1, TTBK2, CHURC1, DPP4, CCNG1, MMRN1, SMAD5, NANP, HOOK1,
KPNA1, PCDHA11, SLC16A14, ANKRA2, TANC2, TANC1, WASF2, USPL1, SEPTIN10, TNPO1, RYBP, BCLAF1, NEXN, FBXO45, RHOJ, PAN3, PPM1L, MINDY2, CBX5, ZDHHC20, MBLAC2, KLHL3, UNC119B, ABHD10, GPN3,
UBE2D3, IMPA1, GDI2, ZFHX4, ASPH, LTN1, KCNJ2, PLP1, NFE2L2, BCL2, RGS1, ANP32B, COL8A1, C18orf54, TGFBR1, KCTD8, NDUFS1, HBS1L, CHD7, ZNF460, PLAU, PCDHA6, PARD6B, MTMR6, NEO1,
DUSP3, ING3, KLHL28, FOSB, ZNF780A, HNRNPA3, LRRC58, ETS2, OLR1, RAB11A, YME1L1, TNFRSF21, SCML2, UBE2I, PREX2, GLO1, RFK, CCNL1, FBXL12, MCFD2, ZNF697, SAV1, GALNT6, RBM26, ALG10B,
HEG1, RNF146, TAOK3, MAPK7, VEPH1, MET, CDK12, PEX13, SKI, CNR1, TMEM144, NR3C1, NIPSNAP2, LPP, FOXK2, MEGF9, MMP14, ABCD3, APPBP2, BBS7, DESI1, NKD1, COPB2, PUM1, UBA6,
HNRNPH3, TRIM25, TNS1, SCD, FRMPD4, MARF1, TTC33, LPL, IPMK, LOXL2, SPIN1, NSMCE3, PLS3, TNRC6A, DNAJB11, RBSN, NADK2, PCGF5, SLC12A2, SLC25A27, TMED5, ATP8A1, YPEL5, C5orf24, FOXJ2,
TXNRD1, DR1, LANCL3, ARMCX3, SLC44A1, INHBA, IL1RAP, BUB3, SNAPC1, MID1IP1, ELK4, NKX2-2, MIS18BP1, NEGR1, BNIP2, SELENOT, NECTIN4, SEMA3C, VPS36, HELLS, SOWAHC, ZC3H14, MYO5A, HSPA13, ARPC1A,
ARHGAP29, CPEB4, KNL1, ITGA2, RAB31, FLRT3, PHACTR3, TMX1, CHD9, ZNF217, HOXA11, XRN1, NF1, ATP9A, PPP1R12A, RAP2C, HSPB8, MSN, TMX4, RAD1, YTHDF3, SASH1, FNIP1, RNMT, ARPC5,
NDUFA1, PTPN14, MAP3K13, ZNF148, RNF14, NUFIP2, BCAR3, KMT2C, MEF2D, BAZ2B, SOCS5, FGF5, MED21, CADM3, GAS6, TCAF1, UFL1, NCKAP1, RO60, RPP14, ENSA, DEK, PDZD8, DCK, EHD4,
EXOC1, ST8SIA2, SOX4, MON2, SREK1, ZNF711, ANXA4, SEPTIN7, GALNT11, PLEKHA1, CNTF, FAM120C, PDCD4, TMEM68, VRK1, DLC1, THSD4, DNAJC10, GATA3, KTN1, SNX10, IRGQ, MAP2K1, CLINT1, TET3,
PTK2, UBP1, BLOC1S6, ARL5A, COMMD2, ATAD2, DDX47, IFT80, MAP4K4, CRIM1, KLF10, KLHL8, YPEL2, ODF2L, SLC6A15, FOXK1, SMAD9, PCDH7, TRA2B, EIPR1, EYA1, EEF2K, CDC27, DUSP19, ITPR1,
CALCR, PMP22, TMEM196, PITX2, KDSR, ERBB3, APBB2, HECA, WDR47, PJA2, SCML1, ATP6V0C, RNF2, DHX9, DCAF16, RAB12, RFTN2, ZNRF3, TOMM5, SPRY2, FAM135A, GOLGA7, RAC1, PPFIBP1, METTL15,
EGR2, UNC13B, ARID4A, CELF2, BTG1, FOXC1, AC068547.1, SARAF, FLRT2, ZSWIM6, NR2F2, SKIL, PPARGC1A, RAPGEF6, WASF3, TRIM5, EXOC8, PLAG1, NECAP1, KPNA5, RC3H2, PKIA, ERI2, SPTSSB, DYRK1A,
THBS1, DNMT1, CDC25A, EXOC5, CA8, NFIA, ATAD1, TIA1, LIN7C, INPPL1, EPHA3, USP15, MSANTD4, LGR4, CHST3, PDK4, NCOA7, IRF2BP2, MBNL2, LRRC8C, FMR1, UBR3, RAD21, CRYBG1, BDNF,
MOBP, CHORDC1, HP1BP3, FYN, SSR3, MIB1, EFNB2, PTAR1, QSER1, KLF7, CIP2A, ENO2, ABRACL, FOXA1, SNX1, MYLIP, HMGXB4, PPP1R3D, TFDP1, ATP10D, SLC39A10, ARL5B, USP31, C5orf15, SLC9D1,
RRM2, SLC6A1, NOVA1, SVIP, NIPBL, MECOM, NECTIN3, TPD52, MOSMO, ZBTB6, FHL1, ELF4, DYRK2, RALA, COPS2, MRE11, RFX3, VSTM2A, ZFP14, GNB2, HECTD1, LHFPL2, AP2A1, DENND6A, RAPGEF1,
ZNF254, JMY, LMBRD1, PPP2R5E, RAB23, SHPRH, ARFGEF2, SLC24A2, SYF2, VTA1, INO80D, ATXN1, ZNF805, SLC11A2, CARD8, INSIG2, XKR8, ZDBF2, CRBN, NOTCH1, JCAD, NRAS, SLC30A7, DIAPH1, SEC24B,
ZNF121, AASDHPPT, YTHDF1, ABHD2, MOB1A, SHROOM2, SDAD1, SULF1, COA7, MLLT11, ZIC1, ASF1B, ANKRD50, HES4, SERPINB9, BTBD9, SHE, LIN28B, TBC1D9, SENP5, BTG2, DPY19L4, ATP13A3, NEDD4, ZFAND5,
HYAL2, RHBDF1, PCDHAC2, SGMS2, SLFN5, PRRX1, USP32, MBD2, TMSB10, IRF2, RPL38, AC008695.1, TSEN15, PFKP, CCDC127, NETO2, FGFR1OP2, CHL1, ANKRD40, AC118553.2, CHMP1B, CNST, ATMIN, TCF4, NAV1,
ATP2B1, ACAP2, WEE1, HIPK2, GET1, EIF4E, SCAF4, AMER1, IL10, IGFBP7, SESN3, ZNF326, CTXN1, PAG1, TM6SF1, SOX7, DDIT4, TNFRSF11B, NHLRC2, PUM2, DCAF7, BLTP3A, CAMK2N1, ACAT1, TSPAN13,
ZEB2, RBM25, LEMD3, MOCS2, TFG, DCAF12, NUDT21, SLC10A7, PTPN22, KATNAL1, NUBPL, NCBP3, ABI2, RGL1, RASSF5, MBTD1, MRS2, AFG3L2, OSGIN2, LRRC40, VPS41, LRIF1, ARL4D, PHF20L1, ANO6,
MED10, RIT1, KLHL24, ABCE1, BIRC3, YOD1, NDFIP2, NUDT11, PTPRF, SCAMP1, RCN2, CCDC90B, SPPL3, AGFG1, NUP107, FAM219B, QKI, CCND2, ZMYM2, CPEB2, PABPC1, CCSAP, AP1AR, MLX, ZKSCAN2,
AC004593.2, PAPOLA, SLC71A1, CNOT7, RAB3GAP2, PPP4R1, CD46, IDI1, BNIP3L, AC018523.2, TM9SF4, USP25, ITGAV, FOXD1, ACSL6, FAM217B, CSGALNACT2, TBC1D15, SLAIN2, PNPLA3, IREB2, EZR, CD55, DMXL1, C1orf21,
ADAM10, ETNK1, LDB3, KCTD12, YRDC, AHR, FBXO46, G2E3, CRK, XPR1, ARL15, CCDC144A, SCOC, CD274, CHIC1, GALNT7, SMNDC1, RBM12, MEX3C, ZBTB11, ASXL3, CACUL1, TRAPPC8, SH3PXD2A, PRKAR1A,
EPAS1, WDR20, MED13, CCNG2, TULP3, SRSF10, TMEM143, SDE2, HS2ST1, PHACTR2, UBE3A, SFXN1, PRICKLE2, ERLEC1, UBE2E3, FEZ2, ADK, ARL2BP, TWF1, HIF1A, RSF1, LSM11, ATE1, SPIRE1, TMEM165,
COL4A1, DUSP1, KDM5B, HSBP1, EPHA5, WASHC4, AC093884.1, TVP23B, RHOA, DHX37, MECP2, ATP6V1G1, GOLGA8B, ZNF493, PKN2, PITPNC1, NCAPG, SH3BGRL2, CD109, ZNRF2, MAN1A2, SLC35F5, DTD2, COBLL1, NBR1,
UBE2H, PELI1, PDE4D, CENPQ, LIFR, CFL2, GAS7, HNRNPC, NEBL, LATS2, NUP50, KCNC4, ZNF260, TMEM267, PCDHA3, TFPI, ZNF770, AKIRIN1, MAP9, CASD1, ADAMTS1, EEA1, TYW1, SACK1D, RB1,
TRIM44, PURA, FOXG1, FSCN1, WWTR1, PRMT3, HERPUD2, SNX19, RMND5A, MARK1, ZC3H7B, ITGA3, KCNT2, ZMAT3, PAIP1, NUDT4, HTD2, ACTN1, RNF38, ATP6V1A, PPM1B, COL5A2, SMAD7, HOXD10, LTBP1,
ARPP19, MIER3, NOTCH2, HIVEP1, TNRC6B, EXOSC3, RRM1, TMEFF2, FAM8A1, ZFP36, UGCG, CAPZA1, SGTB, KIF21A, PHF5A, GFPT1, STX3, SLC35G2, KLHL5, SLC7A11, KIF20B, E2F7, OTUD6B, LCOR, PEX2,
CREBRF, SLC8A1, EPHA2, GPM6A, LAMP2, GOLGA8A, PAQR3, ARHGEF40, TMEM65, CUL4B, DIP2B, B4GALT1, SYNE2, CRYBG3, GOLPH3L, PLCB1, ARID5B, HNRNPAB, LONP2, EXOSC6, SPTBN1, KCNV1, UBE4A, RAB5B, PGK1,
VEGFC, TSLIG3A, YAF2, MFN1, ZNF451, KMT2A, VPS26A, NIBAN2, CHMP4C, PLXNA2, TMEM59, TEAD1, MEDAG, IL15RA, KLHL2, PFAS, SLC39A14, RB1CC1, SP3, PPP1R2, PAK2, MYNN, ABL2, GULP1, KIDINS220,
SMAD3, SS18, MAN1C1, GLIPR1, TSNAX, MEX3B, EDEM1, AUTS2, IKZF2, ULBP2, BICD1, LONRF2, SLC1A2, CEP135, MTFMT, GIT2, PDCD10, MAPK9, FAM199X, PPP3R1, CPEB3, KIF3C, XIAP, ADAM9, H1-0,
EPC2, RANBP6, PCDH9, OXR1, RBPJ, FAF2, FAR1, BAG4, SPRTN, OSBPL8, AP001931.2, PLCL1, POU2F1, PRKAA1, KCNMB4, NAMPT, CYTL1, SECISBP2L, ANKRD46, SRSF6, SEPTIN11, STEAP2, SSX2IP, APCDD1, ZNF25,
DSE, DCTD, PTGS2, EVI5, STRN, USP14, MTDH, RTF1, STK26, PPP2CA, LPGAT1, NR1D2, CYP2U1, SOX9, SMIM15, ZBTB41, DICER1, ZC3H12C, DUSP14, PCDHA8, LTV1, ZNF175, ACSL3, PGAP1, SYPL2,
MARCHF5, MBNL1, PGM2L1, HIGD1A, CNOT4, GOLPH3, RAB11FIP2
